# oligodendrocyte development

Organism: Bos taurus
Source: Gene Ontology annotations
Aspect: biological process
Evidence codes: IEA electronic annotation; ISS sequence or structural similarity

The process aimed at the progression of an oligodendrocyte over time, from initial commitment of the cell to a specific fate, to the fully functional differentiated cell. An oligodendrocyte is a type of glial cell involved in myelinating the axons in the central nervous system.

Genes annotated directly (4):
- EIF2B2 (eukaryotic translation initiation factor 2B subunit beta): involved in, ISS
- EIF2B3 (eukaryotic translation initiation factor 2B subunit gamma): involved in, IEA; ISS
- TPPP (tubulin polymerization promoting protein): involved in, ISS
- EIF2B4 (eukaryotic translation initiation factor 2B subunit delta): involved in, IEA; ISS

Genes annotated directly: involved in, IEA (5):
SOX10, EIF2B5, OLIG1, EIF2B1, TGFB1

Further genes annotated to more specific terms (10):
B4GALT6, CADM4, CNTN1, CNTNAP1, FA2H, MAG, MIOS, MYRF, PLP1, TENM4

Identifier: GO:0014003
Synonyms: oligodendrocyte cell development
Parent terms: is a glial cell development; part of oligodendrocyte differentiation
Child terms with annotated genes: central nervous system myelination (11)
